Organism: Danio rerio
Source: Gene Ontology annotations
Aspect: biological process
Evidence codes: IBA biological aspect of ancestor; ISS sequence or structural similarity

Genes annotated directly (4):
- spry4 (sprouty homolog 4 (Drosophila)): involved in, IBA
- zfyve28 (zinc finger, FYVE domain containing 28): involved in, ISS; IBA
- rnf115b (ring finger protein 115b): involved in, IBA
- cblc (Cbl proto-oncogene C): involved in, IBA

Further genes annotated to more specific terms (2):
errfi1b zgpat

GO term: negative regulation of epidermal growth factor receptor signaling pathway
Any process that stops, prevents, or reduces the frequency, rate or extent of epidermal growth factor receptor signaling pathway activity.
Identifier: GO:0042059
Synonyms: down regulation of epidermal growth factor receptor signaling pathway; down-regulation of epidermal growth factor receptor signaling pathway; downregulation of epidermal growth factor receptor signaling pathway; negative regulation of EGF receptor signaling pathway; negative regulation of EGF receptor signalling pathway; negative regulation of EGFR signaling pathway
Parent terms: is a regulation of epidermal growth factor receptor signaling pathway; is a negative regulation of ERBB signaling pathway
Regulates: negatively regulates epidermal growth factor receptor signaling pathway
Child terms with annotated genes: negative regulation of epidermal growth factor-activated receptor activity (3)
